homocysteine metabolic process
Homo sapiens, Harmonizome dataset GO Biological Process Annotations 2015

The chemical reactions and pathways involving homocysteine, the amino acid alpha-amino-gamma-mercaptobutanoic acid. Homocysteine is an important intermediate in the metabolic reactions of its S-methyl derivative, methionine. (Gene Ontology, GO_0050667)

Link: http://amigo.geneontology.org/amigo/term/GO:0050667
Set type: biological process

Genes (8):
AHCY, CPS1, CTH, DPEP1, MMUT, MTHFR, MTRR, NOX4
